Gene set: MP_PROSTATE_GLAND_EPITHELIAL_HYPERPLASIA
Species: Mus musculus
Database: MSigDB 2026.2.Mm, Mammalian Phenotype Ontology
Description: epithelium is multi-layered instead of columnar and has increased cell number
Exact source: MP:0001167

Members (7):
- Esr2 (estrogen receptor 2 (beta))
- Mxi1 (MAX interactor 1, dimerization protein)
- Nkx3-1 (NK3 homeobox 1)
- Pten (phosphatase and tensin homolog)
- Serpinf1 (serine (or cysteine) peptidase inhibitor, clade F, member 1)
- Usp11 (ubiquitin specific peptidase 11)
- Wdr77 (WD repeat domain 77)
